Organism: Mus musculus
Source: Alliance of Genome Resources curated wild-type expression
Aspect: anatomical structure

Genes expressed here (3):
- Lrrtm1 (leucine rich repeat transmembrane neuronal 1): (TS23, RNA in situ) PMID:21267068
- Lypd1 (Ly6/Plaur domain containing 1): (TS23, RNA in situ) PMID:21267068
- Mmp17 (matrix metallopeptidase 17): (TS23, RNA in situ) PMID:21267068

Structure: lentiform nucleus
Identifier: EMAPA:18208
Parent terms: is a brain nucleus; part of ventral striatum
